Organism: Canis lupus familiaris
Source: Gene Ontology annotations
Aspect: cellular component
Evidence codes: EXP inferred from experiment; IBA biological aspect of ancestor; IDA direct assay; IEA electronic annotation; ISS sequence or structural similarity; NAS non-traceable author statement; TAS traceable author statement

Genes annotated directly (34):
- B3GAT1 (beta-1,3-glucuronyltransferase 1): located in, ISS
- BCL2 (BCL2 apoptosis regulator): is active in, IEA; ISS | located in, IEA
- BNIP3 (BCL2 interacting protein 3): is active in, IBA; IEA
- CANX (calnexin): is active in, IBA | located in, EXP PMID:22045338; IEA; ISS
- CCDC47 (coiled-coil domain containing 47): is active in, IDA PMID:36261528; IBA | located in, IEA
- CYB5R3 (cytochrome b5 reductase 3): is active in, ISS | located in, ISS; IEA
- FMO1 (flavin containing dimethylaniline monoxygenase 1): located in, IDA PMID:11792679; IEA
- GNAI3 (G protein subunit alpha i3): colocalizes with, IEA
- HACD1 (3-hydroxyacyl-CoA dehydratase 1): is active in, IBA | located in, IEA; ISS
- NCLN (nicalin): is active in, IDA PMID:36261528; IBA | located in, IEA
- RAB5IF (RAB5 interacting factor): is active in, IDA PMID:36261528 | located in, IEA
- RHBDF2 (rhomboid 5 homolog 2): is active in, IBA | located in, IEA; ISS
- RPN1 (ribophorin I): located in, EXP PMID:12887896; EXP PMID:29519914; IEA
- RRBP1 (ribosome binding protein 1): is active in, IBA | located in, IDA PMID:7790375; IEA
- SC5D (sterol-C5-desaturase): is active in, IBA; IEA
- SEC11A (SEC11 homolog A, signal peptidase complex subunit): located in, EXP PMID:3511473; EXP PMID:8444896; TAS; IEA
- SEC11C (SEC11 homolog C, signal peptidase complex subunit): located in, EXP PMID:3511473; EXP PMID:8444896; TAS; IEA
- SEC61A1 (SEC61 translocon subunit alpha 1): located in, IDA PMID:14596596; EXP PMID:36261528; TAS; IEA
- SEC61B (SEC61 translocon subunit beta): located in, EXP PMID:36261528; TAS; ISS; IEA
- SEC61G (SEC61 translocon subunit gamma): located in, EXP PMID:36261528; NAS PMID:8107851; TAS; IEA
- SLC39A7 (solute carrier family 39 member 7): is active in, IBA | located in, IEA; ISS
- SPCS1 (signal peptidase complex subunit 1): located in, EXP PMID:3511473; EXP PMID:8632014; TAS; ISS; 1 more
- SPCS2 (signal peptidase complex subunit 2): located in, EXP PMID:3511473; EXP PMID:8632014; TAS; IEA
- SPCS3 (signal peptidase complex subunit 3): located in, EXP PMID:3511473; EXP PMID:8444896; TAS; IEA
- SRPRA (SRP receptor subunit alpha): is active in, IBA | located in, TAS; IEA; ISS
- SSR1 (signal sequence receptor subunit 1): located in, TAS; IEA
- SSR2 (signal sequence receptor subunit 2): located in, TAS; IEA
- STARD3 (StAR related lipid transfer domain containing 3): colocalizes with, IBA; IEA | located in, IEA
- STARD3NL (STARD3 N-terminal like): colocalizes with, IBA; IEA | located in, IEA
- STT3A (STT3 oligosaccharyltransferase complex catalytic subunit A): located in, EXP PMID:12887896; IEA
- TMCO1 (transmembrane and coiled-coil domains 1): is active in, IDA PMID:36261528; IBA | located in, IEA
- TMEM147 (transmembrane protein 147): is active in, IDA PMID:36261528 | located in, IEA
- TRAM1 (translocation associated membrane protein 1): located in, EXP PMID:1315422; TAS; ISS; IEA
- WDR83OS (WD repeat domain 83 opposite strand): is active in, IDA PMID:36261528; IBA | located in, IEA

Genes annotated directly: is active in, IBA | located in, IEA (166):
A0A8I3MLP2, A0A8I3N0G2, A0A8I3NK31, A0A8I3PRB6, A0A8I3QGS6, A0A8I3QS10, A0A8I3RU45, A0A8I3RXM0, AADAC, ABHD12, ABHD12B, ALG11, ALG12, ALG5, ALG6, ALG9, ATP13A4, AUP1, AWAT2, BCAP31, BSCL2, CALR, CALR3, CDS1, CDS2,
CHPT1, CLGN, CPT1C, CYB561D2, CYP4F22, DCSTAMP, DERL3, DGAT2, DHCR7, DHRS9, DNAJB12, DNAJB14, DNAJC18, DNAJC25, DOLK, DOLPP1, DPM1, DPY19L1, ELOVL1, ELOVL2, ELOVL3, ELOVL4, ELOVL7, ERGIC1, ERLIN1,
ERLIN2, ERO1A, ERP44, ESYT1, ESYT2, ESYT3, FITM1, FITM2, FREY1, GDPD1, GDPD3, GHITM, GOSR2, GRAMD1A, GRAMD1C, HACD2, HACD3, HACD4, HERPUD1, HSD11B1, HSD17B2, HSD17B7, IFGGB2, IFGGC1, ITPR2,
JAGN1, JPH1, JPH2, JPH3, JPH4, KDSR, LMAN1, LMAN1L, LMAN2L, LOC100684769, LOC119866770, LOC481472, LOC489992, LRIT1, MARCHF6, MBOAT4, MIA2, MIA3, MLANA, MOGAT1, MOGAT2, MOGAT3, MOGS, MYMX, MYRFL,
NUS1, PGAP2, PIGB, PIGO, PIGV, PIGZ, PREB, RCE1, RDH5, REEP1, REEP2, REEP3, RETSAT, RNF121, RNF175, RNF183, RNF186, RTN1, RTN2, RTN3, RTN4, SCAP, SCD5, SEC62, SELENOK,
SELENON, SELENOT, SGMS1, SGMS2, SGPP1, SGPP2, SLC27A3, SLC27A5, SLC27A6, SLC33A1, SLC35B1, SLC35B2, SLC35B4, SLC35G1, SLC37A2, SLC37A3, SLC39A13, SLC51A, SOAT2, SVIP, TAPT1, TBC1D20, TEX261, TEX264, TM6SF2,
TMBIM4, TMEM208, TMEM213, TMEM39A, TMEM41B, TMTC2, TMX2, TRAM1L1, TRAM2, VAPB, VMA21, XK, XXYLT1, YIF1A, YIF1B, ZMPSTE24

Genes annotated directly: located in, ISS; IEA (15):
- ATP2A2
- CLN6 (CLN6 transmembrane ER protein)
- CLN8 (CLN8 transmembrane ER and ERGIC protein)
- CYP19A1 (cytochrome P450 family 19 subfamily A member 1)
- CYP2E1 (cytochrome P450 family 2 subfamily E member 1)
- DIO1 (iodothyronine deiodinase 1)
- DLG1 (discs large MAGUK scaffold protein 1)
- KRTCAP2 (keratinocyte associated protein 2)
- OST4 (oligosaccharyltransferase complex subunit 4, non-catalytic)
- PLN (phospholamban)
- POMGNT2 (protein O-linked mannose N-acetylglucosaminyltransferase 2 (beta 1,4-))
- RAB21 (RAB21, member RAS oncogene family)
- RAB2A (RAB2A, member RAS oncogene family)
- RAB9A (RAB9A, member RAS oncogene family)
- TSPO2 (translocator protein 2)

Genes annotated directly: is active in, IBA (20):
LOC119868947, TMBIM1, LOC119872320, RETREG2, LOC102153215, CNIH4, CYB561D1, A0A8I3PBT3, FMN1, FAIM2, TMBIM6, ARL6IP1, A0A8I3Q042, TMEM258, A0A8I3MQ85, A0A8I3NNK4, FMN2, SLC71A2, A0A8I3MG14, LOC102154725

Genes annotated directly: located in, IEA (532):
A0A8I3MU88, A0A8I3MXE7, A0A8I3N4W0, A0A8I3NF46, A0A8I3NLS7, A0A8I3NML0, A0A8I3P7X3, A0A8I3PCT1, A0A8I3PKQ4, A0A8I3PNZ7, A0A8I3PP56, A0A8I3Q071, A0A8I3Q0K3, A0A8I3QII0, A0A8I3S2G2, A0A8I3S2H0, ABCB6, ABCB9, ABCC12, ABCD1, ACCS, ACER3, ACSL1, ACSL5, ACSL6,
AGPAT3, AGPAT4, AGPAT5, ALG1, ALG10, ALG14, ALG2, ALOX5AP, AMFR, ANKLE2, ANKRD13C, ANKS4B, AQP11, ARL6IP5, ASPH, ASPNAT, ATF6, ATF6B, ATG2A, ATG2B, ATG9A, ATL1, ATL2, ATL3, ATP10A,
ATP10B, ATP10D, ATP11A, ATP11C, ATP13A1, ATP2A1, ATP2A3, ATP6AP2, AWAT1, B3GLCT, BCAP29, BECN1, BET1, BNIP1, BSG, C1orf43, CALU, CAMLG, CARD19, CD74, CDC50B, CDKAL1, CERS2, CERS3, CERS4,
CERS5, CERS6, CIDEB, CISD2, CLCN4, CLPTM1L, CLSTN2, CLSTN3, CREB3, CREB3L1, CREB3L2, CREB3L3, CREB3L4, CTDNEP1, CYB5A, CYBC1, CYP17A1, CYP21A2, CYP26A1, CYP26B1, CYP2A13, CYP2A7, CYP2B6, CYP2C18, CYP2C41,
CYP2D15, CYP2D6, CYP2F1, CYP2J2, CYP2S1, CYP2U1, CYP39A1, CYP3A12, CYP46A1, CYP4A37, CYP4B1, CYP4V2, CYP4X1, CYP51A1, CYP7A1, CYP7B1, CYP8B1, DAD1, DDRGK1, DEGS1, DEGS2, DERL1, DERL2, DHCR24, DHDDS,
DHH, DIPK1A, DIPK1B, DIPK1C, DISP3, DMPK, DNAJB2, DNAJC1, DNAJC14, DNAJC16, DPAGT1, DPM2, DRD1, DRD5, DST, DUOXA1, DUOXA2, EDEM1, EGFR, EIF2AK3, EIF5A, EIF5A2, ELAPOR1, ELOVL6, EMC1,
EMC10, EMC2, EMC3, EMC4, EMC6, EMC8, EMC9, EPHX1, EPM2A, ERAP1, ERG28, ERGIC2, ERGIC3, ERMP1, ERN1, ERN2, ERO1B, EXT1, EXTL1, EXTL2, EXTL3, FA2H, FADS3, FDFT1, FICD,
FKBP8, FLRT1, FLRT2, FLRT3, FLVCR2, FMO2, FMO3, FMO4, FMO5, FXYD3, G6PC2, G6PC3, GABARAPL2, GBA2, GET1, GGCX, GORASP2, GPAA1, GPAT3, GPER1, GPR153, GPSM1, GPSM2, GRAMD1B, GRAMD2A,
GRAMD4, GRIN1, GRIN2B, GRM6, GUCY2C, GULO, HACL2, HAS2, HM13, HMGCR, HMOX1, HPD, HSD17B12, HSD3B2, HSD3B7, HSPA5, IHH, INSIG1, INSIG2, ITPR1, ITPR3, KCNA2, KCNK12, KCNK16, KDELR1,
KDELR2, KDELR3, KLHL14, KLHL41, KTN1, LBR, LMAN2, LMBR1L, LMF1, LNPK, LOC100683203, LOC100688697, LOC102153893, LOC102156509, LOC119863926, LOC119865014, LOC119868887, LOC119868939, LOC119869278, LOC119873342, LOC119874463, LOC119875773, LOC119876349, LOC119876946, LOC119881676,
LOC474642, LOC476453, LOC478994, LOC479600, LOC480667, LOC481017, LOC484492, LOC490346, LOC610105, LPCAT2, LPCAT3, LPIN2, LRAT, LRBA, LRIT3, LRRC59, LRRC8C, LRRC8D, LRRC8E, LRRK2, LSS, LTC4S, MAGT1, MAPKAP1, MARCHF2,
MARCHF5, MBLAC2, MBOAT1, MBOAT2, MBOAT7, MBTPS1, MCTP1, MEST, MFSD2A, MGST1, MGST2, MLEC, MMGT1, MMP23, MOSPD1, MOSPD2, MOXD1, MRAP2, MTOR, MX1, MYORG, MYRF, NAT8, NEU4, NFE2L1,
NOX4, ORMDL1, ORMDL2, ORMDL3, OSBP, OSBPL3, OSBPL5, OSBPL6, OSBPL7, OSBPL8, OTOF, P4HTM, PANX1, PANX2, PANX3, PARP16, PDCD6, PDZD8, PEDS1, PEMT, PGAP1, PGAP3, PI4K2B, PIGC, PIGF,
PIGG, PIGH, PIGK, PIGL, PIGM, PIGN, PIGQ, PIGS, PIGU, PIGW, PIGX, PITPNB, PKD2, PLD1, PLD3, PLD4, PLOD3, PLPP2, PLPP3, PLPP6, PLPP7, PMEL, PML, PNLDC1, PNPLA6,
PNPLA7, PNPLA8, POFUT4, POMK, POMT2, POR, PORCN, PPP1R15A, PSEN2, PSKH1, PTDSS1, PTDSS2, PTGES, PTGFRN, PTGIS, PTGS1, RAB18, RAB2B, RAB44, RASGRP1, RDH10, RDH11, REEP4, REEP5, REEP6,
RETREG3, RHBDD1, RHBDF1, RHEB, RIC3, RNF13, RNF139, RNF170, RNF180, RNF43, RNF5, RPN2, RSAD2, SAMD8, SAR1A, SAR1B, SARAF, SCD, SDR16C5, SEC16A, SEC16B, SEC22A, SEC22C, SEC23A, SEC23B,
SEC24A, SEC24B, SEC24C, SEC24D, SEC31A, SEC31B, SEC61A2, SEC63, SEL1L, SELENOS, SERINC1, SERP1, SERP2, SEZ6L, SEZ6L2, SGPL1, SHH, SHISA5, SIGMAR1, SLC10A7, SLC16A11, SLC27A1, SLC27A2, SLC27A4, SLC35B3,
SLC36A2, SLC37A1, SLC37A4, SLC8A3, SLMAP, SMIM48, SMPD5, SOAT1, SORL1, SORT1, SPPL2C, SPTLC2, SPTLC3, SPTSSA, SRD5A1, SRD5A2, SREBF1, SREBF2, SRI, SRPRB, SSR3, SSR4, STBD1, STIM1, STIM2,
STIMATE, STT3B, STX17, STX18, SURF4, SYVN1, TAP2, TAPBP, TAPBPL, TBXAS1, TECR, TEX2, TKT, TLR3, TLR7, TLR8, TM4SF20, TM7SF2, TMCO4, TMED1, TMED10, TMED11, TMED2, TMED3, TMED5,
TMED6, TMED7, TMED9, TMEM14A, TMEM151A, TMEM170A, TMEM174, TMEM178A, TMEM214, TMEM238L, TMEM33, TMEM35A, TMEM38B, TMEM39B, TMEM43, TMEM67, TMEM86B, TMEM98, TMPRSS3, TMX1, TMX3, TMX4, TOR1A, TRAF3IP3, TREX1,
TRIM13, TRIM59, TRIQK, TUSC3, UBA5, UBQLN4, UBXN4, UCHL1, UFL1, UGT1A6, UGT2B31, UNC93B1, USE1, USP19, UXS1, VAMP7, VAPA, VCP, VKORC1L1, VMA12, VMP1, VPS13A, VPS13C, VRK2, VTI1A,
VTI1B, WFS1, XBP1, YIPF5, ZDHHC4, ZFYVE27, ZW10

Genes annotated directly: is active in, IEA | located in, IEA (13):
- ALG3 (ALG3 alpha-1,3- mannosyltransferase)
- ARV1 (ARV1 homolog, fatty acid homeostasis modulator)
- FADS2 (fatty acid desaturase 2)
- HHAT (hedgehog acyltransferase)
- NSDHL (NAD(P) dependent 3-beta-hydroxysteroid dehydrogenase NSDHL)
- POFUT2 (protein O-fucosyltransferase 2)
- POMT1 (protein O-mannosyltransferase 1)
- SQLE (squalene epoxidase)
- SRD5A3 (steroid 5 alpha-reductase 3)
- TAB1 (TGF-beta activated kinase 1 (MAP3K7) binding protein 1)
- UBE2J1 (ubiquitin conjugating enzyme E2 J1)
- VKORC1 (vitamin K epoxide reductase complex subunit 1)
- ZDHHC9 (zinc finger DHHC-type palmitoyltransferase 9)

Genes annotated directly: is active in, IBA; IEA | located in, IEA (7):
- AGMO (alkylglycerol monooxygenase)
- ALG8 (ALG8 alpha-1,3-glucosyltransferase)
- CEPT1 (choline/ethanolamine phosphotransferase 1)
- DGAT1 (diacylglycerol O-acyltransferase 1)
- ELOVL5 (ELOVL fatty acid elongase 5)
- RFT1 (RFT1 homolog)
- SELENOI (selenoprotein I)

Genes annotated directly: located in, IEA; ISS (13):
CFTR, CLN3, CYP1A1, CYP1A2, DDOST, FZD6, G6PC1, GUCY2D, POFUT3, PSEN1, RAB10, RPE65, TLR9

Genes annotated directly: is active in, IEA (9):
- AGPAT2 (1-acylglycerol-3-phosphate O-acyltransferase 2)
- CDK5RAP3 (CDK5 regulatory subunit associated protein 3)
- FADS1 (fatty acid desaturase 1)
- FRRS1L (ferric chelate reductase 1 like)
- RNF144A (ring finger protein 144A)
- SLC26A9 (solute carrier family 26 member 9)
- STEEP1 (STING1 ER exit protein 1)
- TMEM260 (transmembrane protein 260)
- UBIAD1 (UbiA prenyltransferase domain containing 1)

Further genes annotated to more specific terms (69):
A0A8I3NRG2, A0A8I3PYH6, A0A8I3RS29, A0A8I3RZ11, AFG2B, AQP8, B2M, CAMK2A, CAMK2B, CAMK2D, CAMK2G, CASQ1, CERS1, DHRS7C, DLA-12, DLA-79, DLA88, EMC7, EPM2AIP1, ERLEC1, FAF1, FAF2, FAM8A1, FKBP1A, FKBP1B,
FTCD, HAS3, HRC, LOC100683242, LOC100684247, LOC100684456, LOC119876868, LOC119880472, LOC119881669, MACO1, MAP3K5, NAPEPLD, NOS1, NPLOC4, OS9, OSTC, OTULINL, P18466, PDIA3, PGRMC1, PGRMC2, PI4KB, PIGT, PLOD1, PLOD2,
PTPN1, RNF125, RPL27, RYR1, RYR2, RYR3, SCAMPER, SPPL2A, SPPL2B, SPPL3, SUCO, SYNE2, TMEM38A, TMEM97, TRAF2, TRDN, TTYH1, UFD1, UGT3A2

GO term: endoplasmic reticulum membrane
The lipid bilayer surrounding the endoplasmic reticulum.
Identifier: GO:0005789
Synonyms: ER membrane
Parent terms: is a organelle membrane; part of nuclear outer membrane-endoplasmic reticulum membrane network; part of endoplasmic reticulum subcompartment
Child terms with annotated genes: glycosylphosphatidylinositol-N-acetylglucosaminyltransferase (GPI-GnT) complex (4); ER ubiquitin ligase complex (5); signal peptidase complex (6); oligosaccharyltransferase complex (20); rough endoplasmic reticulum membrane (19); smooth endoplasmic reticulum membrane (7); dolichyl-phosphate-mannose-protein mannosyltransferase complex (2); SREBP-SCAP-Insig complex (2); sarcoplasmic reticulum membrane (29); VCP-NPL4-UFD1 AAA ATPase complex (7); Derlin-1-VIMP complex (1); Derlin-1 retrotranslocation complex (5); GPI-anchor transamidase complex (5); MHC class I peptide loading complex (6); UDP-N-acetylglucosamine transferase complex (5); EMC complex (11); lumenal side of endoplasmic reticulum membrane (13); cytoplasmic side of endoplasmic reticulum membrane (23); endoplasmic reticulum tubular network membrane (5); perinuclear endoplasmic reticulum membrane (3); IRE1-TRAF2-ASK1 complex (4)
